Factor: ZNF574 (zinc finger protein 574) (part 4 of 4)
Species: Homo sapiens
Database: GTRD 20.06
Method: at least one ChIP-seq meta-cluster of the factor in the promoter, -1000 to +100 bp from the transcription start site

Bound genes, continued:
RPL32P3, RPL34, RPL34-DT, RPL36, RPL36A, RPL36A-HNRNPH2, RPL36AL, RPL37, RPL37A, RPL37A-DT, RPL38, RPL39, RPL39L, RPL4, RPL41, RPL5, RPL6, RPL7, RPL7A, RPL7L1, RPL7L1P8, RPL7P17, RPL8, RPL9, RPLP0,
RPLP0P12, RPLP1, RPN2, RPP14, RPP21, RPP25L, RPP30, RPP40, RPPH1, RPRD1A, RPRD1B, RPRD2, RPS10, RPS10-NUDT3, RPS11, RPS13, RPS14, RPS15, RPS15A, RPS16, RPS17, RPS17P6, RPS18, RPS19, RPS19BP1,
RPS2, RPS20, RPS20P28, RPS21, RPS21-DT, RPS23, RPS24, RPS24P12, RPS25, RPS26, RPS27, RPS27A, RPS27L, RPS28, RPS29, RPS3, RPS3A, RPS4X, RPS4XP16, RPS5, RPS6, RPS6KA1, RPS6KA2, RPS6KA5, RPS6KB1,
RPS6KB2, RPS6KC1, RPS7, RPS8, RPS9, RPSAP31, RPTOR, RPUSD2, RRAGA, RRAGB, RRAGC, RRAGC-DT, RRAS, RRBP1, RREB1, RRM1, RRM2B, RRN3, RRN3P1, RRP1, RRP12, RRP15, RRP1B, RRP36, RRP7A,
RRP7BP, RRP8, RRP9, RRS1, RRS1-DT, RSAD1, RSBN1, RSF1, RSL24D1, RSPH1, RSPH1-DT, RSPH14, RSPH3, RSPH4A, RSPO2, RSRC1, RSRP1, RTCA, RTCB, RTEL1, RTF2, RTKN, RTKN2, RTL10, RTL5,
RTL8B, RTL9, RTN1, RTN4, RTN4IP1, RUBCN, RUFY1, RUFY2, RUFY3, RUFY4, RUNX3, RUSC1, RUSC1-AS1, RUSC2, RUSF1, RUSF1-DT, RUVBL1, RUVBL2, RWDD1, RWDD2B, RWDD3, RWDD3-DT, RWDD4, RXFP4, RXRB,
RXYLT1, RYR2, S100A1, S100A11, S100A13, S100A2, S100A4, S100PBP, SAAL1, SAC3D1, SAE1, SAMD10, SAMD11, SAMD13, SAMD3, SAMD4A, SAMD4B, SAMM50, SAMTOR, SAP130, SAP18, SAP30, SAP30-DT, SAP30L, SAP30L-AS1,
SAPCD2, SAR1A, SAR1B, SARAF, SARM1, SART1, SART3, SASH1, SASS6, SAT1, SAT1-DT, SAT2, SATB1, SATB2, SAV1, SAXO1, SAXO2, SAYSD1, SBDS, SBDSP1, SBK1, SBNO1, SBNO2, SCAF1, SCAF11,
SCAF4, SCAF8, SCAI, SCAMP1, SCAMP1-AS1, SCAMP2, SCAMP4, SCAMP5, SCAND1, SCAND3, SCAND3-AS1, SCAP, SCAPER, SCARA5, SCARB1, SCARB2, SCARNA16, SCARNA2, SCAT2, SCD, SCDAL, SCFD1, SCFD2, SCGN, SCIRT,
SCLT1, SCN1A, SCN2A, SCN3A, SCN9A, SCO1, SCO2, SCP2, SCRIB, SCRN2, SCRN3, SCUBE1-AS1, SCUBE2, SCYL3, SDAD1, SDC2, SDC3, SDCBP, SDCBP2, SDCCAG8, SDE2, SDF2, SDF4, SDHA, SDHAF3,
SDHAF4, SDHAP3, SDHB, SDHC, SDHD, SDK1, SDR39U1, SDR42E1, SEC11A, SEC11C, SEC13, SEC14L1, SEC1P, SEC22B, SEC22C, SEC23B, SEC23IP, SEC24A, SEC24B, SEC31A, SEC61A1, SEC61B, SEC61G, SEC61G-DT, SEC63,
SECISBP2, SECISBP2L, SEH1L, SEL1L, SELENBP1, SELENOH, SELENOI, SELENOK, SELENOM, SELENOOLP, SELENOS, SELENOW, SELL, SEM1, SEMA3B, SEMA3C, SEMA3D, SEMA3E, SEMA6A, SEMA6C, SENP1, SENP2, SENP3, SENP5, SENP6,
SENP8, SEPTIN1, SEPTIN11, SEPTIN2, SEPTIN4-AS1, SEPTIN5, SEPTIN7, SEPTIN7-DT, SEPTIN7P13, SEPTIN7P2, SEPTIN7P9, SEPTIN8, SERBP1, SERINC3, SERINC4, SERP1, SERPINH1, SERPINI1, SERTAD1, SERTAD3, SERTAD3-AS1, SERTM1, SESN2, SESN3, SETD1A,
SETD2, SETD3, SETD4, SETD5, SETD6, SETDB1, SETDB2, SETMAR, SETX, SEZ6L2, SF1, SF3A2, SF3A3, SF3B2, SF3B4, SF3B5, SF3B6, SFI1, SFSWAP, SFT2D1, SFT2D2, SFXN2, SFXN5, SGF29, SGK1,
SGK3, SGMS1, SGO1, SGO2, SGPL1, SGSM1, SGSM2, SGSM3, SGTA, SGTB, SH2B1, SH2B2, SH2D6, SH3BGRL2, SH3BP2, SH3BP5, SH3BP5L, SH3GL1, SH3PXD2B, SH3YL1, SHANK2, SHARPIN, SHBG, SHCBP1, SHF,
SHISA5, SHLD1, SHLD2, SHLD3, SHMT2, SHOC1, SHOC2, SHPK, SHPRH, SHQ1, SHROOM3, SHTN1, SIAE, SIAH1, SIGMAR1, SIK2, SIKE1, SIL1, SIPA1L1, SIPA1L3, SIRAL2, SIRT1, SIRT2, SIRT3, SIRT4,
SIRT5, SIRT6, SIX1, SIX2, SIX4, SIX5, SKA1, SKA3, SKAP1-AS2, SKAP2, SKI, SKIC2, SKIC3, SKIC8, SKOR2, SKP1, SKP2, SLC10A7, SLC11A2, SLC12A2, SLC12A2-DT, SLC12A4, SLC12A6, SLC12A7, SLC12A9,
SLC12A9-AS1, SLC16A1, SLC16A13, SLC16A3, SLC16A9, SLC17A5, SLC18B1, SLC1A5, SLC20A2, SLC22A11, SLC22A23, SLC22A4, SLC24A1, SLC25A1, SLC25A10, SLC25A12, SLC25A14, SLC25A16, SLC25A19, SLC25A23, SLC25A24, SLC25A26, SLC25A27, SLC25A28, SLC25A3,
SLC25A30, SLC25A33, SLC25A35, SLC25A37, SLC25A38, SLC25A39, SLC25A4, SLC25A44, SLC25A45, SLC25A46, SLC25A5, SLC25A5-AS1, SLC25A51, SLC25A6, SLC26A11, SLC26A2, SLC26A6, SLC27A1, SLC27A4, SLC27A5, SLC28A2-AS1, SLC29A2, SLC2A1, SLC2A1-DT, SLC2A11,
SLC2A12, SLC2A4, SLC2A4RG, SLC2A6, SLC30A10, SLC30A5, SLC30A6, SLC30A6-DT, SLC31A1, SLC33A1, SLC33A2, SLC35A1, SLC35A2, SLC35A3, SLC35A4, SLC35A5, SLC35B1, SLC35B3, SLC35B4, SLC35D1, SLC35E1, SLC35E2B, SLC35E3, SLC35E4, SLC35F1,
SLC35F2, SLC35F5, SLC35G1, SLC35G2, SLC35H1, SLC36A1, SLC36A4, SLC37A3, SLC37A4, SLC38A10, SLC38A12, SLC38A2, SLC38A2-AS1, SLC38A4-AS1, SLC38A7, SLC38A9, SLC39A1, SLC39A10, SLC39A11, SLC39A13, SLC39A3, SLC39A6, SLC39A7, SLC39A8, SLC39A9,
SLC3A2, SLC41A1, SLC43A1, SLC44A1, SLC46A1, SLC48A1, SLC49A4, SLC4A1AP, SLC4A2, SLC4A4, SLC4A5, SLC4A7, SLC50A1, SLC52A2, SLC5A3, SLC60A1, SLC60A2, SLC60A2-DT, SLC61A1, SLC67A1, SLC68A1, SLC6A6, SLC71A1, SLC71A2, SLC71A3P,
SLC7A11, SLC7A6OS, SLC7A7, SLC7A8, SLC8A2, SLC9A1, SLC9A3-OT1, SLC9A5, SLC9A6, SLC9A8, SLC9B1, SLC9B2, SLC9D1, SLCO4C1, SLF1, SLFN5, SLIRP, SLMAP, SLTM, SLU7, SLX4IP, SLX9, SMAD1, SMAD3, SMAD4,
SMAD5, SMAD6, SMARCA2, SMARCAL1, SMARCC1, SMARCC2, SMARCD1, SMARCD2, SMARCD3, SMARCE1, SMC1A, SMC1B, SMC2, SMC3, SMC4, SMCHD1, SMCO4, SMCR8, SMG1, SMG1P1, SMG1P3, SMG1P5, SMG5, SMG6, SMG7,
SMG7-AS1, SMG8, SMG9, SMIM12, SMIM13, SMIM14, SMIM14-DT, SMIM15, SMIM19, SMIM20, SMIM30, SMIM7, SMKR1, SMNDC1, SMPD1, SMPD3, SMPD4, SMPDL3A, SMTN, SMU1, SMUG1, SMYD4, SMYD5, SNAI1, SNAI2,
SNAI3-AS1, SNAP23, SNAP25, SNAP29, SNAP47, SNAPC2, SNAPC3, SNAPC4, SNAPC5, SNAPIN, SNCA, SNCAIP, SNCAIP-AS3, SND1, SNF8, SNHG1, SNHG10, SNHG11, SNHG12, SNHG16, SNHG17, SNHG19, SNHG20, SNHG21, SNHG25,
SNHG29, SNHG3, SNHG33, SNHG4, SNHG5, SNHG7, SNIP1, SNORA13, SNORA16A, SNORA21, SNORA26, SNORA50C, SNORA57, SNORA78, SNORA80D, SNORD104, SNORD118, SNORD12C, SNORD13, SNORD15A, SNORD18C, SNORD25, SNORD26, SNORD27, SNORD43,
SNORD46, SNORD54, SNORD55, SNORD58B, SNORD59A, SNORD60, SNORD84, SNORD95, SNRK, SNRNP200, SNRNP25, SNRNP27, SNRNP40, SNRNP70, SNRPA, SNRPA1, SNRPA1-DT, SNRPB, SNRPB2, SNRPC, SNRPD1, SNRPD3, SNRPE, SNRPF, SNRPF-DT,
SNRPG, SNTB2, SNU13, SNW1, SNX1, SNX12, SNX15, SNX16, SNX17, SNX18, SNX19, SNX24, SNX25, SNX27, SNX29, SNX3, SNX30, SNX30-DT, SNX33, SNX5, SOAT1, SOCS2, SOCS3, SOCS3-DT, SOCS5,
SOCS7, SOD2, SON, SORBS1, SORBS3, SORT1, SOS1, SOX2-OT, SOX6, SP2, SP6, SPA17, SPACA5, SPACA6, SPAG16, SPAG17, SPAG4, SPAG7, SPAG8, SPAG9, SPART, SPART-AS1, SPAST, SPATA13, SPATA17,
SPATA2, SPATA20, SPATA24, SPATA2L, SPATA33, SPATA4, SPATS2, SPC25, SPCS1, SPCS2, SPECC1, SPECC1-DT, SPECC1L, SPECC1L-ADORA2A, SPEF1, SPEF2, SPEG, SPEN, SPG11, SPHK1, SPHK2, SPIDR, SPINT2, SPIRE1, SPNS1,
SPOCD1, SPOUT1, SPPL2A, SPPL2B, SPRED1, SPRED2, SPRED3, SPRY1, SPRY4, SPRYD3, SPRYD4, SPRYD7, SPSB3, SPTBN4, SPTLC1, SPTSSB, SPTY2D1, SQSTM1, SRA1, SRBD1, SRCAP, SRCAP-AS1, SRCIN1, SRD5A1, SRD5A3-AS1,
SREBF1, SREBF2, SREK1, SREK1IP1, SRFBP1, SRGAP1, SRGAP3, SRP19, SRP54, SRP68, SRP72, SRP72P2, SRP9, SRPRA, SRPRB, SRR, SRRD, SRRM2, SRRM2-AS1, SRRM3, SRRM5, SRRT, SRSF10, SRSF11, SRSF2,
SRSF3, SRSF5, SRSF6, SRSF7, SRSF9, SRXN1, SS18, SS18L2, SSB, SSBP1, SSBP2, SSBP3, SSH2, SSH3, SSNA1, SSPN-AS1, SSR1, SSR2, SSR3, SSR4, SSRP1, SSTR5, SSTR5-AS1, SSU72, SSU72-AS1,
SSX2IP, ST20-MTHFS, ST3GAL2, ST3GAL3, ST6GALNAC2, ST7-AS1, ST7-OT4, ST7L, STAG1, STAG1-DT, STAG2, STAG3L4, STAG3L5P, STAP2, STARD10, STARD3, STARD3NL, STARD4, STAT1, STAT3, STAT6, STAU1, STEAP2, STEAP2-AS1, STEEP1,
STING1, STK10, STK11IP, STK16, STK3, STK32B, STK32C, STK33, STK36, STK38L, STK4, STK4-DT, STK40, STKLD1, STMN3, STMND1, STMP1, STN1, STOML1, STOML2, STON2, STOX2, STPG2, STRA6, STRADA,
STRADB, STRAP, STRIP1, STRIP2, STRN3, STRN4, STT3A, STT3A-AS1, STT3B, STUB1, STUB1-DT, STUM, STX10, STX12, STX16, STX16-NPEPL1, STX17, STX18, STX18-AS1, STX2, STX4, STX6, STX8, STXBP4, STXBP5-AS1,
STYK1, STYXL1, SUB1, SUCLG2, SUCLG2-DT, SUCO, SUDS3, SUFU, SUGCT, SUGP1, SUGP2, SUGT1, SUGT1-DT, SUGT1P1, SUGT1P3, SUGT1P4-STRA6LP, SUGT1P4-STRA6LP-CCDC180, SULF1, SULF2, SULT1C2, SULT2B1, SULT6B1, SUMO1, SUMO2, SUN1,
SUN2, SUPT16H, SUPT3H, SUPT4H1, SUPT5H, SUPT6H, SUPT7L, SURF1, SURF2, SURF4, SUV39H2, SUZ12, SVIL, SVIP, SVOP, SWI5, SWT1, SYAP1, SYCE2, SYCE3, SYCN, SYDE1, SYDE2, SYF2, SYMPK,
SYNCRIP, SYNE1, SYNE1-AS1, SYNGR2, SYNJ2BP, SYNJ2BP-COX16, SYNM, SYNPO2, SYNRG, SYP, SYS1, SYS1-DBNDD2, SYT14, SYT17, SYT3, SYT7, SYT9, SYT9-AS1, SYTL1, SYVN1, SZRD1, SZT2, TAB1, TAB2, TAB3,
TACC2, TACC3, TACO1, TADA1, TADA3, TAF1, TAF10, TAF11, TAF12, TAF13, TAF1A, TAF1A-AS1, TAF1B, TAF1C, TAF1D, TAF2, TAF3, TAF4, TAF5, TAF5L, TAF6, TAF6L, TAF7, TAF8, TAF9,
TAF9B, TAFA2, TAFAZZIN, TAGLN2, TALDO1, TAMM41, TANGO6, TANK, TAOK3, TAP1, TAP2, TAPBP, TARBP1, TARBP2, TARDBP, TARS1, TARS2, TARS3, TAS1R1, TASOR, TASOR2, TATDN1, TATDN3, TAX1BP1, TBC1D12,
TBC1D13, TBC1D14, TBC1D15, TBC1D16, TBC1D17, TBC1D19, TBC1D2, TBC1D20, TBC1D22A, TBC1D25, TBC1D31, TBC1D32, TBC1D4, TBC1D5, TBC1D8, TBC1D8B, TBC1D9, TBCA, TBCB, TBCC, TBCCD1, TBCD, TBCEL, TBCK, TBK1,
TBL1X, TBL2, TBL3, TBP, TBPL1, TBX18, TBX2, TBX20, TBX3, TBX6, TBXAS1, TCAF1, TCAIM, TCEA1, TCEA2, TCEAL8, TCEANC, TCEANC2, TCERG1, TCF12, TCF25, TCF3, TCF4, TCF7, TCF7L1-IT1,
TCFL5, TCHP, TCOF1, TCP1, TCP11L1, TCP11L2, TCTN1, TCTN2, TCTN3, TDG, TDH-AS1, TDP1, TDP2, TDRD12, TDRD3, TEAD1, TEAD4, TEC, TECPR1, TECPR2, TEDC2-AS1, TEF, TEFM, TELO2, Telomerase-vert,
TEN1-CDK3, TENM4, TENT2, TENT4A, TENT5A, TENT5C, TENT5C-DT, TERC, TERF1, TERF2, TET1, TEX10, TEX14, TEX19, TEX2, TEX22, TEX261, TEX30, TEX38, TEX53, TEX9, TFAP2A, TFAP2C, TFB1M, TFB2M,
TFCP2, TFCP2L1, TFDP1, TFE3, TFEB, TFG, TFIP11, TFIP11-DT, TFPI, TFPT, TFRC, TGFB1, TGFB2, TGFBR2, TGFBR3, TGIF1, TGIF2, TGM2, TGOLN2, TGS1, THADA, THAP1, THAP10, THAP11, THAP12,
THAP2, THAP3, THAP4, THAP5, THAP6, THAP7, THAP7-AS1, THAP8, THAP9, THAP9-AS1, THBS1, THBS3, THBS3-AS1, THBS4-AS1, THEM4, THG1L, THOC1, THOC2, THOC3, THOC5, THRAP3, THRB, THSD4, THTPA, THUMPD1,
THUMPD3, THYN1, TIA1, TIAL1, TICAM1, TICRR, TIGD1, TIGD2, TIGD4, TIGD7, TIMCC, TIMELESS, TIMM10, TIMM10B, TIMM13, TIMM17A, TIMM17B, TIMM21, TIMM22, TIMM23, TIMM29, TIMM44, TIMM50, TIMM8A, TIMM8B,
TIMM9, TIMMDC1, TINF2, TIPARP, TIPE1, TIPE2, TIPIN, TIPRL, TJAP1, TJP3, TKFC, TLCD1, TLCD3B, TLCD4, TLCD4-RWDD3, TLCD5, TLDC2, TLE2, TLE6, TLK2, TLL2, TLN1, TLR5, TLX3, TM2D1,
TM2D3, TM7SF2, TM7SF3, TM9SF1, TM9SF2, TM9SF4, TMA16, TMA7, TMBIM4, TMBIM6, TMC4, TMC7, TMC8, TMCO1, TMED1, TMED10, TMED2, TMED3, TMED4, TMED5, TMED7, TMED7-TICAM2, TMED8, TMED9, TMEM101,
TMEM102, TMEM106C, TMEM109, TMEM109-DT, TMEM11, TMEM11-DT, TMEM115, TMEM116, TMEM120B, TMEM121, TMEM126A, TMEM126B, TMEM127, TMEM128, TMEM129, TMEM132A, TMEM135, TMEM138, TMEM141, TMEM145, TMEM147, TMEM147-AS1, TMEM150A, TMEM150B, TMEM160,
TMEM161A, TMEM161B, TMEM161B-DT, TMEM167A, TMEM167B, TMEM169, TMEM170A, TMEM170B, TMEM179B, TMEM18, TMEM18-DT, TMEM181, TMEM183A, TMEM185B, TMEM186, TMEM198, TMEM198B, TMEM200A, TMEM203, TMEM205, TMEM208, TMEM209, TMEM214, TMEM216, TMEM217,
TMEM218, TMEM219, TMEM222, TMEM223, TMEM230, TMEM232, TMEM234, TMEM237, TMEM242, TMEM245, TMEM248, TMEM255A, TMEM256, TMEM258, TMEM259, TMEM260, TMEM266, TMEM267, TMEM268, TMEM272, TMEM30A-DT, TMEM33, TMEM35B, TMEM37, TMEM38A,
TMEM39A, TMEM39B, TMEM41A, TMEM41B, TMEM42, TMEM43, TMEM44, TMEM45A, TMEM50B, TMEM51, TMEM51-AS1, TMEM53, TMEM59, TMEM60, TMEM62, TMEM63A, TMEM63B, TMEM63C, TMEM68, TMEM69, TMEM74B, TMEM79, TMEM82, TMEM9, TMEM91,
TMEM94, TMEM9B, TMF1, TMLHE, TMPO, TMPO-AS1, TMPRSS3, TMSB15B, TMT1A, TMT1B, TMTC2, TMTC3, TMUB1, TMUB2, TMX2, TMX2-CTNND1, TMX3, TNFAIP1, TNFAIP3, TNFRSF10C, TNFRSF10D, TNFRSF21, TNFSF13, TNFSF9, TNK2,
TNKS, TNKS2, TNKS2-DT, TNNT1, TNPO1, TNPO2, TNPO3, TNRC18, TNRC6A, TNRC6B, TNRC6C, TNS2, TNS2-AS1, TOB1, TOB1-AS1, TOB2, TOGARAM1, TOM1L1, TOM1L2, TOMM22, TOMM34, TOMM40, TOMM40L, TOMM5, TOMM6,
TOMM7, TOP2A, TOP3A, TOP3B, TOPBP1, TOR1A, TOR1AIP1, TOR1AIP2, TOR1B, TOR2A, TOR3A, TOX4, TP53, TP53I13, TP53I3, TP53RK, TP53TG1, TP53TG5, TP73, TPD52, TPD52L2, TPGS1, TPH2, TPI1, TPI1P2,
TPK1, TPM3, TPM3P9, TPP1, TPP2, TPR, TPRA1, TPRG1, TPRG1L, TPRKB, TPST1, TPST2, TPT1, TRA2B, TRABD2B, TRADD, TRAF2, TRAF4, TRAF6, TRAF7, TRAK2, TRAM1, TRAM2, TRAM2-AS1, TRAP1,
TRAPPC1, TRAPPC10, TRAPPC11, TRAPPC12, TRAPPC13, TRAPPC14, TRAPPC2, TRAPPC2B, TRAPPC2L, TRAPPC3, TRAPPC4, TRAPPC6A, TRAPPC6B, TRAPPC9, TRAV12-2, TRAV18, TRAV5, TRBV13, TRCR1, TRD-AS1, TRDMT1, TRGV5P, TRIAP1, TRIB1, TRIB3,
TRIM11, TRIM13, TRIM15, TRIM16, TRIM16L, TRIM2, TRIM23, TRIM24, TRIM27, TRIM28, TRIM3, TRIM32, TRIM33, TRIM35, TRIM36, TRIM38, TRIM39, TRIM4, TRIM41, TRIM44, TRIM46, TRIM52, TRIM56, TRIM59, TRIM59-IFT80,
TRIM65, TRIM67, TRIM69, TRIOBP, TRIP10, TRIP11, TRIP12, TRIP13, TRIP4, TRIP6, TRIR, TRIT1, TRMO, TRMT1, TRMT10A, TRMT10C, TRMT11, TRMT112, TRMT13, TRMT1L, TRMT2A, TRMT44, TRMT6, TRMT61A, TRMT61B,
TRMU, TRNAU1AP, TRNT1, TRPC4, TRPC4AP, TRPS1, TRPT1, TRRAP, TRUB1, TRUB2, TSACC, TSC1, TSC2, TSC22D1, TSC22D2, TSC22D3, TSC22D4, TSEN15, TSEN2, TSEN54, TSFM, TSG101, TSGA10, TSHR, TSHZ1,
TSLIG1, TSLIG3B, TSLIG3C, TSLP, TSNARE1, TSNAXIP1, TSPAN10, TSPAN17, TSPAN19, TSPAN3, TSPAN31, TSPAN33, TSPAN4, TSPAN6, TSPEAR-AS1, TSPYL4, TSR1, TSR2, TSR3, TSSC4, TSSK6, TSTD1, TSTD2, TSTD3, TTBK1,
TTBK2, TTC1, TTC13, TTC14, TTC14-DT, TTC16, TTC17, TTC21A, TTC23, TTC24, TTC27, TTC31, TTC32, TTC33, TTC38, TTC39A, TTC4, TTC41P, TTC5, TTC7A, TTC8, TTC9, TTC9C, TTF1, TTF2,
TTI1, TTI2, TTK, TTL, TTLL1, TTLL11, TTLL12, TTLL4, TTPAL, TTYH2, TUBA1A, TUBA1B, TUBA1C, TUBA3FP, TUBA4A, TUBB2A, TUBB4B, TUBD1, TUBG2, TUBGCP2, TUBGCP3, TUBGCP4, TUBGCP5, TUBGCP6, TUFM,
TUFT1, TULP3, TULP4, TUSC3, TUT1, TUT7, TVP23B, TWF1, TWNK, TWSG1, TWSG1-DT, TXLNA, TXLNB, TXLNG, TXN, TXN2, TXNDC11, TXNDC12, TXNDC15, TXNDC9, TXNIP, TXNL1, TXNL4B, TXNRD1, TXNRD2,
TYK2, TYMS, TYW1, TYW2, TYW3, TYW5, TZMP1, U2AF1L4, U2AF2, U2SURP, U2SURP-AS1, U47924.2, UACA, UBA1, UBA2, UBA5, UBA52, UBA6, UBA6-DT, UBAC1, UBAC2, UBAC2-AS1, UBALD1, UBAP1, UBAP2L,
UBC, UBE2A, UBE2B, UBE2C, UBE2D1, UBE2D2, UBE2D3, UBE2E1, UBE2F, UBE2F-SCLY, UBE2G1, UBE2G2, UBE2H, UBE2I, UBE2J2, UBE2L3, UBE2L5, UBE2M, UBE2N, UBE2O, UBE2Q1, UBE2T, UBE2V1, UBE2V1P4, UBE2V2,
UBE2W, UBE2Z, UBE3B, UBE3C, UBE4A, UBE4B, UBIAD1, UBL3, UBL5, UBL7, UBL7-DT, UBN2, UBOX5, UBQLN1, UBQLN1-AS1, UBQLN4, UBR1, UBR2, UBR5, UBR7, UBTD1, UBTF, UBXN1, UBXN11, UBXN2A,
UBXN2B, UBXN4, UBXN6, UCHL1, UCHL1-DT, UCHL3, UCHL5, UCK1, UCKL1, UEVLD, UFC1, UFD1, UFL1, UGDH, UGDH-AS1, UGGT1, UHMK1, UHRF2, UIMC1, ULBP1, ULBP3, ULK4, UMPS, UNC13D, UNC45A,
UNC50, UNC5B, UNC5B-AS1, UNC5C, UNC79, UNC93B1, UNK, UNKL, UPF2, UPF3A, UPRT, UQCC1, UQCC2, UQCC3, UQCC4, UQCC6, UQCR10, UQCR11, UQCRB, UQCRB-AS1, UQCRC1, UQCRC2, UQCRQ, URB1, URB2,
URI1, URM1, UROD, USB1, USE1, USF1, USHBP1, USO1, USP1, USP11, USP14, USP15, USP16, USP19, USP2, USP2-AS1, USP20, USP21, USP22, USP24, USP27X, USP27X-DT, USP30, USP31, USP32,
USP35, USP36, USP37, USP38, USP39, USP4, USP40, USP42, USP43, USP44, USP47, USP48, USP49, USP53, USP6NL, USP9X, USPL1, UST, UTP11, UTP15, UTP20, UTP23, UTP25, UTP3, UTP4,
UTRN, UTS2B, UVRAG, VAC14, VAMP1, VAMP2, VAMP3, VAMP7, VAMP8, VANGL1, VANGL2, VAPA, VARS1, VARS2, VASP, VAT1, VCF2, VCL, VCP, VCPIP1, VCPKMT, VDAC2, VDR, VEGFA, VEZT,
VGF, VGLL2, VGLL4, VIM, VIM-AS1, VIPAS39, VIRMA, VIRMA-DT, VKORC1, VLDLR-AS1, VMA12, VMA22, VMAC, VMP1, VPS11, VPS13B, VPS13B-DT, VPS13C, VPS13D, VPS16, VPS25, VPS26B, VPS26C, VPS29, VPS33A,
VPS33B, VPS33B-DT, VPS35L, VPS36, VPS37A, VPS37B, VPS37C, VPS37D, VPS39, VPS41, VPS45, VPS4A, VPS4B, VPS50, VPS51, VPS52, VPS53, VPS72, VPS9D1, VRK1, VRK2, VRK3, VRTN, VSIG1, VSIG10,
VSIR, VSNL1, VTA1, VTI1A, VTI1B, VTN, VTRNA1-1, VTRNA1-2, VTRNA1-3, VWA5B1, VWA7, VWA8, VWA8-AS1, VWC2L, WAC, WARS1, WARS2, WARS2-AS1, WASF1, WASF2, WASHC2A, WASHC2C, WASHC2FP, WASHC3, WASHC4,
WASHC5, WASL, WASL-DT, WBP11, WBP2, WBP4, WDCP, WDFY1, WDFY2, WDFY3, WDFY3-AS2, WDPCP, WDR11, WDR11-DT, WDR12, WDR13, WDR18, WDR19, WDR20, WDR24, WDR25, WDR26, WDR27, WDR31, WDR35,
WDR35-DT, WDR36, WDR37, WDR38, WDR4, WDR41, WDR43, WDR45, WDR45B, WDR48, WDR53, WDR54, WDR55, WDR59, WDR5B, WDR5B-DT, WDR6, WDR62, WDR7, WDR70, WDR73, WDR74, WDR75, WDR77, WDR81,
WDR82, WDR83, WDR83OS, WDR86, WDR87, WDR89, WDR90, WDR93, WDTC1, WEE1, WEE2-AS1, WFDC21P, WFDC3, WFS1, WHAMM, WHR1, WIPF2, WIZ, WNK1, WNT2B, WRAP53, WRAP73, WRNIP1, WSCD1, WTAP,
WWOX, WWP2, XAB2, XBP1, XIAP, XIST, XK, XKR6, XKR9, XKRX, XNDC1N, XPNPEP1, XPO1, XPO5, XPO6, XPOT, XPR1, XRCC1, XRCC4, XRCC5, XRN1, XRN2, XRRA1, XTBD1, XXYLT1,
XYLB, YAP1, YAP1-DT, YARS1, YBEY, YBX1, YBX3, YDJC, YIF1B, YIPF2, YIPF3, YIPF4, YIPF5, YIPF6, YJU2, YJU2B, YKT6, YLPM1, YME1L1, YOD1, YRDC, YTHDC2, YTHDF1, YTHDF2, YTHDF3,
YWHAB, YWHAE, YWHAG, YWHAH, YWHAQ, YY1, YY1AP1, Y_RNA, Z82214.1, Z82244.2, Z93241.1, Z93930.2, Z98752.4, Z99774.1, ZAR1L, ZBBX, ZBED11, ZBED3, ZBED3-AS1, ZBED5, ZBED5-AS1, ZBED6, ZBED8, ZBED8L, ZBTB11,
ZBTB14, ZBTB17, ZBTB18, ZBTB20, ZBTB20-AS4, ZBTB21, ZBTB26, ZBTB35, ZBTB37, ZBTB39, ZBTB40, ZBTB41, ZBTB43, ZBTB44, ZBTB44-DT, ZBTB45, ZBTB49, ZBTB6, ZBTB7A, ZC2HC1C, ZC3H10, ZC3H11A, ZC3H12C, ZC3H15, ZC3H18,
ZC3H3, ZC3H4, ZC3H6, ZC3H7A, ZC3H7B, ZC3H8, ZC3HC1, ZCCHC10, ZCCHC12, ZCCHC17, ZCCHC2, ZCCHC4, ZCCHC7, ZCCHC8, ZCCHC9, ZCRB1, ZCWPW2, ZDHHC1, ZDHHC14, ZDHHC17, ZDHHC24, ZDHHC4, ZDHHC5, ZDHHC6, ZDHHC7,
ZDHHC8, ZDHHC8BP, ZDHHC9, ZEB2, ZEB2-AS1, ZER1, ZFAND1, ZFAND2A, ZFAND2A-DT, ZFAND4, ZFAND5, ZFAND6, ZFAS1, ZFAT, ZFC3H1, ZFHX2, ZFHX4, ZFP1, ZFP14, ZFP3, ZFP3-DT, ZFP30, ZFP36, ZFP36L2, ZFP37,
ZFP41, ZFP62, ZFP64, ZFP82, ZFP90, ZFP91, ZFPL1, ZFR, ZFTRAF1, ZFX, ZFX-AS1, ZFYVE1, ZFYVE19, ZFYVE26, ZFYVE27, ZFYVE28, ZGPAT, ZHX1, ZHX1-C8orf76, ZHX2, ZIC2, ZIK1, ZKSCAN1, ZKSCAN2, ZKSCAN2-DT,
ZKSCAN3, ZKSCAN4, ZKSCAN5, ZKSCAN8, ZMAT2, ZMAT5, ZMIZ1, ZMIZ1-AS1, ZMIZ2, ZMPSTE24, ZMYM1, ZMYM3, ZMYM6, ZMYND19, ZMYND8, ZNF10, ZNF100, ZNF106, ZNF112, ZNF114, ZNF12, ZNF121, ZNF134, ZNF136, ZNF138,
ZNF140, ZNF142, ZNF143, ZNF143-AS1, ZNF146, ZNF148, ZNF155, ZNF16, ZNF165, ZNF169, ZNF17, ZNF174, ZNF175, ZNF18, ZNF180, ZNF181, ZNF182, ZNF185, ZNF189, ZNF19, ZNF195, ZNF2, ZNF200, ZNF202, ZNF205,
ZNF207, ZNF211, ZNF212, ZNF213, ZNF213-AS1, ZNF214, ZNF217, ZNF219, ZNF22-AS1, ZNF221, ZNF223, ZNF224, ZNF225, ZNF225-AS1, ZNF226, ZNF227, ZNF229, ZNF23, ZNF230, ZNF230-DT, ZNF232, ZNF232-AS1, ZNF233, ZNF234, ZNF235,
ZNF236, ZNF236-DT, ZNF239, ZNF24, ZNF248, ZNF25, ZNF25-DT, ZNF250, ZNF251, ZNF252P, ZNF254, ZNF256, ZNF26, ZNF260, ZNF264, ZNF266, ZNF267, ZNF268, ZNF271P, ZNF273, ZNF274, ZNF276, ZNF277, ZNF280B, ZNF280C,
ZNF280D, ZNF281, ZNF282, ZNF283, ZNF284, ZNF285, ZNF286A, ZNF286B, ZNF292, ZNF296, ZNF3, ZNF30, ZNF300, ZNF302, ZNF304, ZNF311, ZNF316, ZNF317, ZNF318, ZNF319, ZNF32, ZNF321P, ZNF324B, ZNF326, ZNF329,
ZNF331, ZNF333, ZNF334, ZNF337, ZNF337-AS1, ZNF33A, ZNF33B, ZNF34, ZNF341-AS1, ZNF343, ZNF345, ZNF346, ZNF35, ZNF350, ZNF354A, ZNF354B, ZNF354C, ZNF358, ZNF367, ZNF37A, ZNF37BP, ZNF384, ZNF385A, ZNF391, ZNF394,
ZNF396, ZNF398, ZNF407, ZNF407-AS1, ZNF408, ZNF41, ZNF410, ZNF414, ZNF416, ZNF417, ZNF419, ZNF420, ZNF425, ZNF426, ZNF426-DT, ZNF43, ZNF432, ZNF438, ZNF440, ZNF441, ZNF443, ZNF444, ZNF445, ZNF449, ZNF45,
ZNF451, ZNF460, ZNF460-AS1, ZNF461, ZNF470, ZNF470-DT, ZNF471, ZNF473, ZNF48, ZNF484, ZNF485, ZNF487, ZNF490, ZNF491, ZNF496, ZNF500, ZNF501, ZNF502, ZNF506, ZNF510, ZNF511, ZNF511-PRAP1, ZNF513, ZNF514, ZNF517,
ZNF518A, ZNF519, ZNF521, ZNF524, ZNF526, ZNF527, ZNF528, ZNF528-AS1, ZNF529, ZNF529-AS1, ZNF530, ZNF540, ZNF543, ZNF544, ZNF546, ZNF547, ZNF548, ZNF549, ZNF550, ZNF551, ZNF552, ZNF554, ZNF558, ZNF561, ZNF561-AS1,
ZNF562, ZNF564, ZNF565, ZNF567, ZNF569, ZNF56P, ZNF570, ZNF571, ZNF572, ZNF573, ZNF574, ZNF576, ZNF577, ZNF579, ZNF580, ZNF581, ZNF582, ZNF582-DT, ZNF583, ZNF584, ZNF585A, ZNF585B, ZNF586, ZNF587, ZNF587B,
ZNF589, ZNF593, ZNF594, ZNF594-DT, ZNF596, ZNF598, ZNF599, ZNF605, ZNF606, ZNF606-AS1, ZNF607, ZNF608, ZNF609, ZNF613, ZNF614, ZNF615, ZNF616, ZNF619, ZNF620, ZNF621, ZNF622, ZNF623, ZNF625, ZNF627, ZNF628,
ZNF629, ZNF644, ZNF646, ZNF649, ZNF649-AS1, ZNF653, ZNF667, ZNF667-AS1, ZNF668, ZNF670, ZNF670-ZNF695, ZNF672, ZNF674, ZNF674-AS1, ZNF677, ZNF680, ZNF681, ZNF687, ZNF689, ZNF691, ZNF691-DT, ZNF695, ZNF696, ZNF697, ZNF7,
ZNF70, ZNF700, ZNF706, ZNF708, ZNF710, ZNF713, ZNF718, ZNF721, ZNF736, ZNF74, ZNF740, ZNF747, ZNF747-DT, ZNF749, ZNF75A, ZNF75D, ZNF76, ZNF761, ZNF764, ZNF767P, ZNF768, ZNF77, ZNF770, ZNF771, ZNF772,
ZNF773, ZNF774, ZNF775, ZNF776, ZNF777, ZNF778, ZNF778-DT, ZNF780A, ZNF780B, ZNF782, ZNF783, ZNF784, ZNF786, ZNF787, ZNF789, ZNF79, ZNF790, ZNF790-AS1, ZNF791, ZNF792, ZNF799, ZNF800, ZNF805, ZNF808, ZNF81,
ZNF816, ZNF816-ZNF321P, ZNF821, ZNF823, ZNF827, ZNF83, ZNF830, ZNF833P, ZNF839, ZNF84, ZNF84-DT, ZNF841, ZNF843, ZNF845, ZNF85, ZNF850, ZNF850-DT, ZNF852, ZNF853, ZNF862, ZNF875, ZNF879, ZNF880, ZNF891, ZNF892,
ZNF91, ZNF92, ZNFX1, ZNHIT3, ZNHIT6, ZNRD2, ZNRF1, ZNRF3, ZPR1, ZRANB2, ZRANB2-DT, ZSCAN10, ZSCAN12, ZSCAN16, ZSCAN16-AS1, ZSCAN18, ZSCAN2, ZSCAN20, ZSCAN21, ZSCAN22, ZSCAN23, ZSCAN25, ZSCAN26, ZSCAN29, ZSCAN30,
ZSCAN31, ZSCAN32, ZSCAN5A, ZSCAN5A-AS1, ZSCAN9, ZSWIM1, ZSWIM3, ZSWIM6, ZSWIM8, ZSWIM9, ZW10, ZYG11B, ZZEF1, ZZZ3
